# finasteride

Organism: Homo sapiens
Source: DSigDB
Evidence: PubChem bioassay activity

Targets (3):
- NR1H4 (nuclear receptor subfamily 1 group H member 4)
- NFE2L2 (NFE2 like bZIP transcription factor 2): Ratio Potency (uM) 29.847 uM; Potency 53.8738 uM
- AR (androgen receptor): Ratio Potency (uM) 27.2496 uM; Potency 43.1877 uM; Potency 43.6465 uM; Ratio Potency (uM) 45.3541 uM
